# MYB (MYB proto-oncogene, transcription factor)

Organism: Homo sapiens
Source: ChEA3 tissue library, skin
Content: genes co-expressed with the factor in samples of this tissue

Co-expressed genes (300):
MKRN1, CD1A, CA13, ZBTB18, SLC22A3, CD9, PPP1R2, TFAP2C, RAB6A, SRRM1, SIAH1, FAM153B, RAB14, PCMTD1, ZFAND6, CH507-9B2.9, CD1E, GLCCI1, CLCN3, ZNF273, ANKRD46, NPY1R, HIPK1, PANK1, KIF21A,
RALA, PREPL, YTHDC1, CDC37L1, LSM14A, SH3BP2, TNFRSF13C, GCH1, C11orf71, LDLRAD3, ENDOU, ZC2HC1A, AC005251.3, BTC, GJA1, PSMD5, MAT2B, ZNF677, FAM153A, RAB3D, GIPC2, AC025335.1, RAB1A, KMT2E, CNTNAP3B,
OTUD1, CLDN8, MYLK4, XK, PPP6C, SRSF2, YTHDF2, TRA2A, ZBTB43, CHPT1, PDCD4, UBE4B, GLB1L3, P2RY1, PEX11B, UVSSA, SLC22A5, YTHDF1, POLR2M, GABARAPL2, OARD1, TSPAN13, NEBL, CLPX, RP11-569G9.7,
NPTN, TRIT1, SLC15A1, ID4, RPL23, MAP4K5, AADACL2, MEAF6, LRIG2, SPAG16, BCL11B, PPM1B, RABL2A, HAL, BPIFC, AXIN2, MMD, CTD-2287O16.1, PPP4R3A, LRRC1, RALYL, CCL15-CCL14, L3MBTL4, ZNF548, AC002310.17,
CLEC2A, ZFP14, IQANK1, STK24, USP6, CDC42SE2, ARHGEF35, NAP1L2, NDUFA5, CPEB2, CNTD1, RP11-493E3.1, RP11-35D5.4, GABPB2, GLTP, TUSC1, AFTPH, SMIM14, RNF149, TPRG1, H3-3A, ACADL, KDM2B, FAM135A, SNIP1,
RAB40B, NAB1, ETFBKMT, MRFAP1L1, SLC19A2, EIF4E, HECA, PPP1R14C, CLINT1, SHTN1, CTNNBIP1, REST, FBXW7, MTHFD2L, RAB2B, FAM221A, OTUD7A, MAF, CIR1P3, SCD5, GAN, HYCC2, COIL, MBTD1, CLDND1,
P2RY14, CCDC152, TMPRSS11GP, YTHDC2, UBE2E2, RP1-278E11.3, CNOT6, MANSC1, CPEB3, YPEL2, ARHGAP12, RUNDC3B, GTF2IP1, BRWD3, BCL11A, SS18L1, PROM2, RCOR3, TMEM168, TET3, SLC25A30, PLEKHA1, GCA, SEH1L, FBXO3,
MOB1B, PLEKHF2, BMP7, TMEM106B, RERGL, CHRFAM7A, TNFRSF19, NEIL2, TRAPPC6B, SLC28A3, C1orf210, TIFA, RWDD4, RP11-504P24.3, SLC49A4, AFF1, MPZL3, FOXQ1, CCL14, ANKRD42, NPM1P41, PHYHIPL, ABO, TMEM45A, SRGAP2C,
SERPINB13, USP32P1, TRIM60P17, RP11-478B9.2, LAPTM4A, MTND5P26, MYO6, GATM, TAF1, LRATD1, DLG5, CLDN16, RETREG1, TTC32, PPP3CB, EGLN1, TANC1, HEY2, TUFT1, RABL2B, KRT77, DLG2, ZNF550, RP11-715F3.1, SMNDC1,
ZNF224, ZNF711, GAL3ST4, N4BP2L1, KLRF2, ELMOD1, ATAD2B, PRRC1, MTATP6P26, OR11A1, SMIM13, H3-3B, RORA, MBNL2, RPL41P2, MAP3K1, NHLH2, VPS36, PLA2G4D, OTC, EAF1, AL928654.7, EIF5P2, TAPT1, OBI1,
ADTRP, RP11-950K24.2, MPP7, RP11-375N15.1, RFFL, VBP1, ZNF772, ANKRD20A10P, CTD-2290C23.1, VN1R8P, CTB-95D12.1, IL33, EPPK1, GRIP1, RP11-10F11.3, HNRNPH3P1, AL022344.2, RP11-471G13.5, SLC71A3P, CARD8, FAM76B, ZNF431, MTMR11, KATNBL1P1, RIOX2,
RP11-424I3.1, RAB10, RMND5A, RP11-304C12.4, PNPT1P2, LRRC75A, C2orf69, CUL4A, ALG13, HNRNPH1, KIF13A, SLC9C1, ARGLU1, RP11-326L17.1, TULP4, GSTA4, FAM13C, RP11-639F1.2, KLRA1P, FAM204A, MTND2P30, PHF10, AK7, SULT1E1, ZNF418
